Organism: Caenorhabditis elegans
Source: WormEnrichr library GO Biological Process AutoRIF Predicted zscore
Set type: genes predicted for the term from their co-expression with genes already linked to it

Genes (200):
aat-3 adm-2 aex-3 anoh-2 B0198.3 baz-2 bltp-3B bris-1 bug-1 C06B8.7 C24A8.6 cam-1 camt-1 cbp-1 cdh-4 cfi-1 chd-3 chd-7 ckr-2 cls-3 cnt-2 coh-1 cpna-5 cpt-1 csk-1
daf-1 daf-19 daf-2 daf-3 daf-4 daf-5 daf-8 ddr-2 dgk-3 dip-2 dkf-2 dlg-1 dpy-21 dyn-1 efn-4 egl-10 egl-27 elks-1 F07C6.4 F10E7.9 F25F8.1 F26F12.3 F28C1.3 F39C12.1 F46H5.4
F53C3.5 F54C8.6 F58D5.5 fmil-1 fnip-2 frm-7 fzr-1 gck-4 gei-17 gei-8 gogo-1 gpb-1 gpcp-1 grk-1 hda-4 hif-1 ipla-2 jac-1 jip-1 jnk-1 K09F5.6 K10C3.4 kpc-1 lat-1 ldb-1
let-526 let-711 let-765 lgl-1 lin-14 lin-59 lrk-1 lrp-2 lst-6 M02E1.1 mab-20 madd-2 magi-1 mapk-15 max-1 mig-38 miz-1 mnk-1 mrck-1 mtm-3 myrf-2 ncam-1 nhl-2 nhl-3 nhr-20
nhr-4 nhr-6 nhr-88 nlr-1 nrx-1 nsy-1 nurf-1 ogt-1 olrn-1 osm-1 pcf-11 phkb-1 piki-1 pis-1 pkn-1 plc-1 plx-1 plx-2 pqn-15 pqn-41 pqn-65 pqn-87 ptp-3 qui-1 R04E5.8
rbc-1 rbc-2 rbf-1 rga-9 rig-1 rig-4 rin-1 rpi-2 rpm-1 sam-10 sax-3 sax-7 scd-1 scrm-1 sdc-3 sea-2 ser-3 set-16 skn-1 sma-9 snx-27 sor-1 spc-1 ssl-1 sup-26
sup-37 sur-2 syd-1 syg-1 T04C9.1 T28B11.1 tbc-13 tbc-8 ten-1 toca-1 toe-4 tol-1 trk-1 trpp-9 tub-2 twk-2 unc-10 unc-103 unc-14 unc-16 unc-18 unc-2 unc-26 unc-33 unc-34
unc-40 unc-44 unc-51 unc-53 unc-70 unc-73 unc-79 unc-84 vab-1 vhp-1 vps-50 W03G11.4 wdfy-3 wnk-1 xpo-1 Y39G10AR.11 Y43F8C.3 Y50D7A.8 Y54G2A.26 Y64G10A.7 zag-1 ZC443.3 zfh-2 zfp-1 zoo-1

Set: regulation of endocytosis (GO:0030100)
